microRNA set: cellular response to nitric oxide (GO:0071732)
Species: Homo sapiens
Database: miEAA, GO Annotations indirect mature

microRNAs (165):
hsa-miR-376a-3p, hsa-miR-518f-5p, hsa-miR-135b-5p, hsa-miR-30c-5p, hsa-let-7c-3p, hsa-miR-7977, hsa-miR-183-5p, hsa-miR-935, hsa-miR-518d-5p, hsa-miR-15a-5p, hsa-miR-526a-5p, hsa-miR-4753-3p, hsa-miR-5591-3p, hsa-miR-5088-5p, hsa-miR-524-5p, hsa-miR-98-5p, hsa-miR-370-3p, hsa-miR-153-3p, hsa-miR-3123, hsa-miR-4733-5p, hsa-miR-517-5p, hsa-miR-520g-5p, hsa-miR-4772-5p, hsa-miR-15b-5p, hsa-miR-622,
hsa-miR-499b-3p, hsa-miR-5787, hsa-miR-519b-5p, hsa-miR-522-5p, hsa-miR-215-3p, hsa-miR-7154-3p, hsa-miR-892b, hsa-miR-762, hsa-miR-4270, hsa-miR-6872-3p, hsa-miR-23b-3p, hsa-miR-3064-3p, hsa-miR-186-5p, hsa-miR-1271-5p, hsa-miR-2681-5p, hsa-miR-518e-5p, hsa-miR-4705, hsa-miR-361-5p, hsa-miR-4446-3p, hsa-miR-193b-3p, hsa-miR-30a-5p, hsa-miR-6802-5p, hsa-miR-124-3p, hsa-miR-5582-5p, hsa-miR-96-5p,
hsa-miR-182-5p, hsa-miR-6715a-3p, hsa-miR-523-5p, hsa-miR-6809-3p, hsa-miR-6849-3p, hsa-miR-8087, hsa-miR-660-5p, hsa-miR-10b-5p, hsa-miR-362-5p, hsa-miR-6757-3p, hsa-miR-765, hsa-miR-27a-3p, hsa-miR-135a-5p, hsa-miR-1296-5p, hsa-miR-499a-3p, hsa-miR-93-3p, hsa-miR-6779-3p, hsa-miR-8071, hsa-miR-34c-3p, hsa-miR-93-5p, hsa-miR-5186, hsa-miR-29a-3p, hsa-miR-519c-5p, hsa-miR-6800-5p, hsa-miR-4441,
hsa-miR-4498, hsa-miR-107, hsa-miR-520c-5p, hsa-miR-4715-3p, hsa-miR-3616-5p, hsa-miR-21-5p, hsa-miR-9-3p, hsa-miR-6847-5p, hsa-miR-3189-3p, hsa-miR-30d-5p, hsa-miR-150-5p, hsa-miR-2116-3p, hsa-miR-9-5p, hsa-miR-6894-5p, hsa-miR-4784, hsa-miR-532-3p, hsa-miR-26b-5p, hsa-miR-3925-5p, hsa-miR-196a-5p, hsa-miR-7976, hsa-miR-345-3p, hsa-miR-766-5p, hsa-miR-372-3p, hsa-miR-500b-5p, hsa-miR-4505,
hsa-miR-450b-3p, hsa-miR-132-3p, hsa-miR-3916, hsa-miR-223-3p, hsa-miR-30e-5p, hsa-miR-106b-5p, hsa-miR-4257, hsa-miR-548ax, hsa-miR-200c-3p, hsa-miR-486-5p, hsa-miR-5585-5p, hsa-miR-519a-5p, hsa-miR-1253, hsa-miR-3177-5p, hsa-miR-4731-5p, hsa-miR-186-3p, hsa-miR-302b-3p, hsa-miR-27b-3p, hsa-miR-4290, hsa-miR-6754-5p, hsa-miR-212-5p, hsa-miR-130b-5p, hsa-miR-302d-3p, hsa-miR-520g-3p, hsa-miR-769-3p,
hsa-miR-10a-5p, hsa-miR-218-5p, hsa-miR-302a-3p, hsa-miR-548ao-5p, hsa-miR-562, hsa-miR-5000-5p, hsa-miR-103a-3p, hsa-miR-339-3p, hsa-miR-4635, hsa-miR-520h, hsa-miR-6804-5p, hsa-miR-106b-3p, hsa-miR-320a-3p, hsa-miR-4492, hsa-miR-3158-3p, hsa-miR-20b-5p, hsa-miR-3150b-3p, hsa-miR-222-3p, hsa-miR-484, hsa-miR-2909, hsa-miR-132-5p, hsa-miR-593-5p, hsa-miR-942-5p, hsa-miR-638, hsa-miR-335-5p,
hsa-miR-4713-5p, hsa-miR-6856-3p, hsa-miR-30b-5p, hsa-miR-1251-5p, hsa-miR-211-3p, hsa-miR-573, hsa-miR-324-5p, hsa-miR-885-5p, hsa-miR-3125, hsa-miR-4282, hsa-miR-138-5p, hsa-miR-5001-5p, hsa-miR-155-5p, hsa-miR-6859-5p, hsa-miR-941
